ErbB signaling pathway Mus musculus WP1261
Mus musculus, Enrichr library WikiPathways 2016

Set type: genes taking part in a curated pathway
Resource: http://www.wikipathways.org/index.php/Download_Pathways

Genes (46):
Abl1, Akt3, Araf, Areg, Bad, Btc, Camk2a, Cblc, Cdkn1a, Cdkn1b, Crk, Egf, Egfr, Eif4ebp1, Erbb2, Erbb3, Erbb4, Ereg, Gab1, Grb2, Gsk3b, Hbegf, Hras, Jun, Elk1,
Map2k1, Map2k7, Mapk1, Mapk8, Mtor, Nck1, Myc, Nrg2, Nrg3, Nrg4, Pak4, Pik3r5, Plcg1, Prkca, Ptk2, Samd4b, Shc2, Sos1, Src, Stat5a, Tgfa
